GO0004198 calcium dependent cysteine type endopeptidase activity
Homo sapiens, miEAA, miRWalk GO mature

microRNAs (26):
- hsa-miR-7-5p
- hsa-miR-425-3p
- hsa-miR-744-5p
- hsa-miR-92b-3p
- hsa-miR-877-3p
- hsa-miR-484
- hsa-miR-331-3p
- hsa-miR-183-5p
- hsa-miR-769-5p
- hsa-miR-124-3p
- hsa-miR-148b-3p
- hsa-miR-335-5p
- hsa-miR-34a-5p
- hsa-let-7d-3p
- hsa-miR-101-3p
- hsa-miR-99a-5p
- hsa-miR-193b-3p
- hsa-miR-320a-3p
- hsa-miR-671-5p
- hsa-miR-98-5p
- hsa-miR-26b-5p
- hsa-miR-615-3p
- hsa-miR-30a-5p
- hsa-miR-100-5p
- hsa-miR-1-3p
- hsa-miR-296-3p
